U50488
Homo sapiens, DGIdb

Targets (4):
- CYP2D6 (cytochrome P450 family 2 subfamily D member 6 (gene/pseudogene)): DTC
- CYP3A4 (cytochrome P450 family 3 subfamily A member 4): DTC
- OPRK1 (opioid receptor kappa 1): agonist; DTC, GuideToPharmacology
- TP53 (tumor protein p53): DTC
